Organism: Canis lupus familiaris
Source: Gene Ontology annotations
Aspect: biological process
Evidence codes: IBA biological aspect of ancestor; IEA electronic annotation

Genes annotated directly (1):
- MSH2 (mutS homolog 2): involved in, IBA; IEA

Further genes annotated to more specific terms (5):
- BATF (basic leucine zipper ATF-like transcription factor)
- EXOSC6 (exosome component 6)
- CD40LG (CD40 ligand)
- SANBR (SANT and BTB domain regulator of CSR)
- NFKBIZ (NFKB inhibitor zeta)

GO term: somatic recombination of immunoglobulin genes involved in immune response
The process in which immunoglobulin genes are formed through recombination of the germline genetic elements, also known as immunoglobulin gene segments, within a single locus following the induction of and contributing to an immune response.
Identifier: GO:0002204
Parent terms: is a somatic diversification of immunoglobulins involved in immune response; is a somatic recombination of immunoglobulin gene segments
Child terms with annotated genes: isotype switching (5)
